Gene set: Plumbagin CTD 00000768
Species: Homo sapiens
Database: Enrichr library DSigDB
Set type: genes related to a drug: targets, kinase assay hits, perturbation signatures and literature links
Resource: http://tanlab.ucdenver.edu/DSigDB/DSigDBv1.0/

Genes (31):
- AKT1 (AKT serine/threonine kinase 1)
- ALDH1A1 (aldehyde dehydrogenase 1 family member A1)
- EGFR (epidermal growth factor receptor)
- ERBB2 (erb-b2 receptor tyrosine kinase 2)
- GAPDH (glyceraldehyde-3-phosphate dehydrogenase)
- GCLM (glutamate-cysteine ligase modifier subunit)
- GSTP1 (glutathione S-transferase pi 1)
- HMOX1 (heme oxygenase 1)
- HPGD (15-hydroxyprostaglandin dehydrogenase)
- HSD17B10 (hydroxysteroid 17-beta dehydrogenase 10)
- KDM4E (lysine demethylase 4E)
- MAPK1 (mitogen-activated protein kinase 1)
- MAPK3 (mitogen-activated protein kinase 3)
- MAPT (microtubule associated protein tau)
- MITF (melanocyte inducing transcription factor)
- NFE2L2 (NFE2 like bZIP transcription factor 2)
- NQO1 (NAD(P)H quinone dehydrogenase 1)
- POLK (DNA polymerase kappa)
- PTGER2 (prostaglandin E receptor 2)
- RELA (RELA proto-oncogene, NF-kB subunit)
- STK33 (serine/threonine kinase 33)
- TDP1 (tyrosyl-DNA phosphodiesterase 1)
- TP53 (tumor protein p53)
- TXNRD1 (thioredoxin reductase 1)
- UGT1A1 (UDP glucuronosyltransferase family 1 member A1)
- UGT1A10 (UDP glucuronosyltransferase family 1 member A10)
- UGT1A7 (UDP glucuronosyltransferase family 1 member A7)
- UGT1A8 (UDP glucuronosyltransferase family 1 member A8)
- UGT1A9 (UDP glucuronosyltransferase family 1 member A9)
- USP1 (ubiquitin specific peptidase 1)
- VDR (vitamin D receptor)
